# regulation of translational initiation

Organism: Rattus norvegicus
Source: Gene Ontology annotations
Aspect: biological process
Evidence codes: IBA biological aspect of ancestor; IDA direct assay; IEA electronic annotation; IMP mutant phenotype; ISO sequence orthology; ISS sequence or structural similarity

Any process that modulates the frequency, rate or extent of translational initiation.

Genes annotated directly (20):
- Alkbh1 (alkB homolog 1, histone H2A dioxygenase): involved in, IEA; ISO
- Bc1 (brain cytoplasmic RNA 1): involved in, IDA PMID:12451124
- Bzw1 (basic leucine zipper and W2 domains 1): involved in, ISS; IEA; ISO
- Bzw2 (basic leucine zipper and W2 domains 2): involved in, ISS; IEA; ISO
- Ctif (cap binding complex dependent translation initiation factor): involved in, IBA; IEA; ISO
- Eif2ak1 (eukaryotic translation initiation factor 2 alpha kinase 1): involved in, IBA; IEA
- Eif2ak2 (eukaryotic translation initiation factor 2-alpha kinase 2): involved in, IBA
- Eif2ak3 (eukaryotic translation initiation factor 2 alpha kinase 3): involved in, IBA; ISO
- Eif3b (eukaryotic translation initiation factor 3, subunit B): involved in, ISS; ISO
- Eif3k (eukaryotic translation initiation factor 3, subunit K): involved in, IEA
- Eif4g2 (eukaryotic translation initiation factor 4, gamma 2): involved in, IEA; ISO
- Eif4g2l1 (eukaryotic translation initiation factor 4, gamma 2 like 1): involved in, IEA
- Impact (impact RWD domain protein): acts upstream of or within, ISO | involved in, IBA
- Klhl25 (kelch-like family member 25): involved in, ISS; ISO
- LOC134485539 (eukaryotic translation initiation factor 4 gamma 2-like): involved in, IEA
- Metap2 (methionyl aminopeptidase 2): involved in, ISS; ISO
- Mif4gd (MIF4G domain containing): involved in, IBA
- Mknk1 (MAPK interacting serine/threonine kinase 1): involved in, IMP PMID:16955078; IMP PMID:17510413
- Ncbp1 (nuclear cap binding protein subunit 1): involved in, ISS; IEA; ISO
- Paip1 (poly(A) binding protein interacting protein 1): involved in, IBA

Genes annotated directly: involved in, ISO (7):
Eif1 Eif2ak4 Eif4g1 Eif5 Eif5b Ncbp2 Ppp1r15a

Further genes annotated to more specific terms (49):
Rpl13a, Eif2b3, Tnf, Ythdf2, Eif2s1, Habp4, Sh3bgrl, Rps6kb1, Eif4ebp1, Fmr1, Atf4, Paip2b, Rbm4, Pml, Eif2b2, Ago2, Mettl3, Mtor, Bank1, Nck2, Eif2b4, Eif4ebp2, Boll, Zfp598, Eif4ebp3,
Rxra, Dazl, Gigyf2, Khdrbs1, Rara, Hhex, Uhmk1, Akt2, Eif2b5, Paip2, Ddx3x, Nck1, Prrc2b, Ythdf1, Scrib, Dnajc3, Ythdf3, Eif4e2, Eif2b1, Larp1, Dhx29, Tpr, Rps6kb2, Pkp1

Identifier: GO:0006446
Parent terms: is a regulation of translation
Regulates: regulates translational initiation
Child terms with annotated genes: regulation of translational initiation by iron (2); regulation of translational initiation in response to stress (9); negative regulation of translational initiation (22); positive regulation of translational initiation (30); regulation of endoplasmic reticulum stress-induced eIF2 alpha phosphorylation (1); negative regulation of endoplasmic reticulum stress-induced eIF2 alpha phosphorylation (1); regulation of cytoplasmic translational initiation (10); regulation of translational initiation by tRNA modification (1)
